Organism: Homo sapiens
Source: Harmonizome dataset Tabula Sapiens Gene-Cell Associations
Set type: cell type
Association: gene-cell type associations by differential expression of gene across cell types
Measurement: gene expression by RNA-seq

Genes (100):
RGL4, NTNG2, GCA, MMP9, MGAM, FCGR3B, CXCR2, SORL1, PADI4, VNN2, IL1R2, CD177, ADGRG3, ADGRE3, CMTM2, PLXNC1, OLAH, CXCR1, CYP4F3, QPCT, CEBPE, PYGL, ABTB1, IL18R1, MCTP2,
PGLYRP1, IFITM2, RETN, ADAM8, VNN1, MMP8, CEACAM21, GPR27, LBR, MXD1, BPI, SLC26A8, RGS18, CSF2RB, CSF3R, CEACAM8, FPR2, TNFRSF10C, MAPK14, XPO6, IL18RAP, S100A12, MS4A3, BASP1, PNPLA1,
PPP1R3D, FRAT2, SIGLEC5, MEGF9, KBTBD7, CLEC12A, AQP9, NFE2, CDKN2D, SELL, SLC22A15, ACSL1, CDA, JAK3, SERPINB10, FUT7, CSGALNACT1, SIRPB1, CEACAM4, MNDA, ZDHHC18, HMGB2, CSGALNACT2, GPR141, R3HDM4,
IL17RA, SAP25, DEFA4, IL10RB, KCNJ2, MANSC1, NAMPT, RAB27A, ENTPD1, RNF149, ITGAM, FLOT2, APAF1, MXD3, RNF24, PFKFB2, AZU1, IRAK3, TRPM6, BCL6, LMTK1, LIN7A, KIAA0825, LMNB1, DYSF

Gene set: Blood-neutrophil
neutrophil from blood associated with CL_0000775 (Tabula Sapiens)
